osmosensor activity
Candida albicans SC5314, Gene Ontology annotations

Sensing extracellular osmolarity to initiate a change in cell activity, and spanning the membrane of the cell.

Identifier: GO:0005034
Parent terms: is a transmembrane signaling receptor activity; is a molecular sensor activity
Aspect: molecular function
Evidence codes: IBA biological aspect of ancestor

Genes annotated directly (1):
- MSB2 (Msb2p): enables, IBA
